Proline biosynthesis
Homo sapiens, Human Protein Atlas

Genes (4):
ALDH18A1 PYCR1 PYCR2 PYCR3
